Organism: Gallus gallus
Source: Gene Ontology annotations
Aspect: biological process
Evidence codes: IEA electronic annotation

Genes annotated directly (1):
- MZT1 (mitotic spindle organizing protein 1): involved in, IEA

GO term: gamma-tubulin complex localization
Any process in which a gamma-tubulin complex is transported to, or maintained in, a specific location.
Identifier: GO:0033566
Synonyms: establishment and maintenance of gamma-tubulin complex localization; gamma-tubulin complex localisation
Parent terms: is a protein-containing complex localization
